PMC10243915-uxad037 Suppl Supplementary Table s1a.pdf-551-HBP1 HBP1
Homo sapiens, Enrichr library Rummagene transcription factors

Study: PMC10243915
Set type: gene sets mined from supplementary tables of open-access papers
Resource: https://rummagene.com/

Genes (46):
- CT47A8 (cancer/testis antigen family 47 member A8)
- DHX15 (DEAH-box helicase 15)
- CT47A3 (cancer/testis antigen family 47 member A3)
- KRTAP10-3 (keratin associated protein 10-3)
- AQP2 (aquaporin 2)
- KRTAP10-4 (keratin associated protein 10-4)
- SPOCK3 (SPARC (osteonectin), cwcv and kazal like domains proteoglycan 3)
- CT47A4 (cancer/testis antigen family 47 member A4)
- CT47A11 (cancer/testis antigen family 47 member A11)
- NPRL3 (NPR3 like, GATOR1 complex subunit)
- CT47A9 (cancer/testis antigen family 47 member A9)
- APBB1 (amyloid beta precursor protein binding family B member 1)
- GTPBP1 (GTP binding protein 1)
- WDR19 (WD repeat domain 19)
- CEP128 (centrosomal protein 128)
- KRTAP10-9 (keratin associated protein 10-9)
- CT47A12 (cancer/testis antigen family 47 member A12)
- CT47A5 (cancer/testis antigen family 47 member A5)
- CT47A2 (cancer/testis antigen family 47 member A2)
- GLIPR1L1 (GLIPR1 like 1)
- KRTAP10-8 (keratin associated protein 10-8)
- CT47B1 (cancer/testis antigen family 47 member B1)
- KRTAP10-1 (keratin associated protein 10-1)
- ZNF143 (zinc finger protein 143)
- SS18L1 (SS18L1 subunit of BAF chromatin remodeling complex)
- KRTAP10-11 (keratin associated protein 10-11)
- CUX2 (cut like homeobox 2)
- OTP (orthopedia homeobox)
- CT47A6 (cancer/testis antigen family 47 member A6)
- MAP10 (microtubule associated protein 10)
- KRTAP10-2 (keratin associated protein 10-2)
- CT47A10 (cancer/testis antigen family 47 member A10)
- CT47A1 (cancer/testis antigen family 47 member A1)
- SELENOT (selenoprotein T)
- KRTAP10-10 (keratin associated protein 10-10)
- KRTAP10-6 (keratin associated protein 10-6)
- CT47C1 (cancer/testis antigen family 47 member C1)
- ATPSCKMT (ATP synthase c subunit lysine N-methyltransferase)
- GFI1B (growth factor independent 1B transcriptional repressor)
- EME1 (essential meiotic structure-specific endonuclease 1)
- HSD17B4 (hydroxysteroid 17-beta dehydrogenase 4)
- KRTAP10-12 (keratin associated protein 10-12)
- RPL31 (ribosomal protein L31)
- YWHAB (tyrosine 3-monooxygenase/tryptophan 5-monooxygenase activation protein beta)
- KRTAP10-5 (keratin associated protein 10-5)
- CT47A7 (cancer/testis antigen family 47 member A7)
